GO term: interleukin-16 receptor activity
Species: Mus musculus
Database: Gene Ontology annotations
Description: Combining with interleukin-16 and transmitting the signal from one side of the membrane to the other to initiate a change in cell activity.
Identifier: GO:0042012
Synonyms: IL-16 receptor activity; IL-16R
Parent terms: is a cytokine receptor activity
Aspect: molecular function
Evidence codes: IEA electronic annotation; ISO sequence orthology

Genes annotated directly (1):
- Cd4 (CD4 antigen): enables, IEA; ISO
